Organism: Homo sapiens
Source: Enrichr library PFOCR Pathways 2023
Set type: genes read from a pathway figure of a published paper
Resource: https://pfocr.wikipathways.org/

Genes (11):
- C3 (complement C3)
- C5 (complement C5)
- C6 (complement C6)
- C7 (complement C7)
- C9 (complement C9)
- CD59 (CD59 molecule (CD59 blood group))
- CD59B
- CR1 (complement C3b/C4b receptor 1 (Knops blood group))
- FH (fumarate hydratase)
- FLNB (filamin B)
- TCN1 (transcobalamin 1)

Gene list: PMC7531836 F1
Study: PMC7531836
